ATP1A2
Homo sapiens, Harmonizome dataset Pathway Commons Protein-Protein Interactions

ATPase, Na+/K+ transporting, alpha 2 polypeptide. The protein encoded by this gene belongs to the family of P-type cation transport ATPases, and to the subfamily of Na+/K+ -ATPases. Na+/K+ -ATPase is an integral membrane protein responsible for establishing and maintaining the electrochemical gradients of Na and K ions across the plasma membrane. These gradients are essential for osmoregulation, for sodium-coupled transport of a variety of organic and inorganic molecules, and for electrical excitability of nerve and muscle. This enzyme is composed of two subunits, a large catalytic subunit (alpha) and a smaller glycoprotein subunit (beta). The catalytic subunit of Na+/K+ -ATPase is encoded by multiple genes. This gene encodes an alpha 2 subunit. Mutations in this gene result in familial basilar or hemiplegic migraines, and in a rare syndrome known as alternating hemiplegia of childhood. [provided by RefSeq, Oct 2008] (NCBI Entrez Gene Database, 477)

Link: http://www.ncbi.nlm.nih.gov/gene/477
Set type: interacting protein
Association: protein-protein associations from low-throughput or high-throughput protein-protein interaction data
Measurement: association by data aggregation

Genes (704):
SDHA, CTSA, DDX1, ATP6V1H, SLC25A13, DNM1L, DCTN2, COPG1, SQOR, XRN2, ATP2A1, XPO7, PTK2B, GRSF1, ACTN3, H4C6, CYFIP1, RPL28, IARS1, RPS25, CCT3, PLAA, OLA1, DDX3X, ATP6V1A,
ATP2B1, SLC25A6, HSP90AA2P, HNRNPA3, ACTBL2, SNRPD3, LGR4, CCT6A, ILF2, NIBAN1, PRKACB, NUDT16L1, HLA-B, MSH6, SRSF1, TNPO1, CAPZA1, CUL3, NCAPG, KRT13, RPL4, CCT2, SRSF7, ENO2, YBX1,
KRT5, CDC5L, ACTG1, RPS6KA3, SSBP1, CNOT10, ATP2B4, CAMK2D, TIAL1, DHX9, UNC80, FBXO25, TUBB8, EIF5A, KRT71, ATL3, GFAP, H2AZ2, PRPF6, AFG3L2, RPS13, HADHA, ATP2B2, DHX57, CAT,
GNA12, ACTB, EIF6, VDAC2, PPP1CA, HSPD1, ESYT2, CAP1, AMPD1, DNAJC10, GMPPA, KTN1, SCYL1, SLC7A5, PSMD12, RPL30, ATXN10, CYRIA, TBC1D15, NSMAF, KRT14, UBA7, GAR1, HSPA6, SPTAN1,
PLIN3, RSL1D1, SART3, MCM4, PRPF19, HNRNPH1, BCKDHA, RPS7, TPP1, NONO, CPT1A, TOP1, CYRIB, RPS14, ITGB2, HSP90AB4P, CUL4B, HNRNPL, YTHDF2, RPS4X, SRPRA, AHCY, RPL22, PSMD2, RNPEP,
SNRPD1, ATP5F1A, MAPK1, CORO7, POLD1, SLK, RPL10, RRS1, RPLP0, TUBB4B, RNH1, DNAJA2, ZNF510, EIF4A1, MYO1E, DPYSL2, RRM1, HSP90AB2P, CAD, H2BC13, PPP1CC, IDH2, DAP3, HARS1, IGF2BP3,
UQCRC2, RPL13, PSME3, DDX27, RPL3, TUBB4A, ERGIC3, HNRNPA0, ACACA, OGDHL, TIA1, TMPO, ACTG2, PLRG1, EIF3H, TUBAL3, RPF2, PAICS, NUP210, H2AC4, ILKAP, RPLP1, CUL4A, ALDH18A1, EXOSC9,
DNM1, IPO5, TPT1, NCOA7, ACTN4, MTREX, GARS1, CTPS1, RBM39, TUBA1C, G3BP1, BUB3, PDIA6, PUF60, RPS15A, IMPDH2, SNRNP70, ALDH3A2, TRAP1, NOMO1, AP2B1, NKRF, IDH1, CHI3L1, SRRM2,
LCP1, MATR3, TPI1, IMMT, CSE1L, NUDT21, SF3B1, FNIP1, TUBA4A, RPL21, SRSF3, MYH9, CLTC, BZW2, LRPPRC, GNAT3, UBC, RTCB, DDX24, SEC23A, NEDD4, NIPSNAP2, VPS35, RPL27, H1-10,
PRKAA1, XPO4, RPS16, RPS18, EEF1G, SEC24C, TUBB, NRDC, BRIX1, IKBIP, ATP5F1B, EEF1D, PSMD6, DUT, XRCC4, HSP90B1, RBM28, ATP1A4, HNRNPAB, RPS10, SERBP1, EIF3B, DNM3, ZNRF1, SLC1A5,
GFPT1, WDR77, GABARAP, YWHAE, PDCD6IP, ALDH1L2, QARS, XRCC5, SNRPB, PDXK, HSD17B4, ZMPSTE24, SSB, RPL6, RPS17, COA6, PSMD11, ABCD1, RBMXL2, DDX21, LARP1, PRR4, OGDH, TUBB3, YWHAZ,
PDHB, AP3B1, DHCR7, EIF3F, POLR1A, TECR, KIF5B, ATP2A2, GTF2I, DDB1, TEFM, LYAR, TUBB2A, RPL31, MTA2, NPM1, ALAD, NSF, SNRPE, PLS3, UBA1, ARHGEF2, PSMD13, EFTUD2, HSPA4,
HNRNPDL, SDHB, DNAAF4, PPP2R2A, ATAD3A, ATG4B, YBX3, HSP90AB1, GNA13, RPS9, VCP, TNPO2, RANBP6, GMPS, ERLIN2, XPO1, HSPA9, GNAS, HNRNPA1, RCBTB1, HSP90AA4P, HNRNPC, ATP2B3, TSR2, PSMD3,
HSPA5, DHX15, BCAS2, PWP1, ALDH2, DNAJA1, CLGN, ARG1, COPB1, RPS20, KRT24, HNRNPK, DOCK8, CTPS2, ATP4A, MCM3, PCBP1, NOP2, NIP7, CARS1, STAT3, RPLP2, ESYT1, PCBP2, COLGALT1,
TMEM160, YWHAQ, SYNCRIP, KYAT3, ATP1A1, GFPT2, TNRC6B, PFKL, SCAMP3, EEF2, PSMD7, KRT1, LSM2, GAPDH, EEF1A2, KCTD12, DNAJC9, CSTF3, RPL11, COXFA4, SUN2, SCCPDH, KBTBD6, RPL15, DNM2,
CLTCL1, RPL7L1, CNN3, DLST, EXOSC1, KHSRP, EIF4A2, PRKCI, PRKCD, NUCLEOLIN, HNRNPD, KRT16, PSMD1, NEK9, DDX5, WBP2, RPL7A, SLC25A3, CNOT11, CNOT3, LLGL1, WASHC5, GNAL, UBE3C, CANX,
KPNB1, NDUFS1, PHGDH, EXOSC2, PRKCZ, H1-2, RPL8, FBL, SQSTM1, MCM6, GALK1, ALB, POFUT2, MIF, CSDE1, XRCC6, PPP2CB, RPL18, MPP2, RBM14, ZC3H4, BAG4, PPP2CA, KEAP1, EIF3D,
RPL12, YAE1, H2BC21, GART, HSPA7, TUFM, ERLIN1, SSR4, IKBKG, DAZAP1, NUDT1, U2AF1, RPL24, SFPQ, ACTN2, PPA1, HNRNPR, PSMB1, CKAP4, C8orf33, MYO1F, M6PR, EXOC5, RNMT, AARS1,
VIM, SEC63, HNRNPH3, STBD1, HP1BP3, SRSF10, RPS8, GPC4, PPA2, PLOD1, ENO1, SNRPG, FAF2, HACD3, CBS, SF3B3, EEF1A1, C1QBP, PPP2R2B, FTSJ3, PRH2, ARHGAP4, NCSTN, SERPINH1, CPSF6,
U2SURP, TXN, KIF5C, LGALS3BP, ACLY, RPL36, RARS1, PTBP1, ATG3, FASN, TRA2A, AIFM1, GABARAPL2, KCNH2, DYNC1LI2, FKBP8, ZNRF2, DGAT2L7P, RFC5, DHCR24, IPO8, CPSF1, GNAI3, KIF5A, KRT10,
LRRC8C, RPS6KA2, LARS1, CSTB, ILF3, COPE, WDFY3, SNRPD2, CDC37, KLC1, PRDX4, RBBP4, USP15, LPCAT1, PRMT5, EIF4G3, GNAI2, RPL14, RPS5, HSPH1, PRDX2, CYFIP2, AGPAT5, ARHGEF7, SFXN3,
TRIM28, YTHDC2, RPL5, TARS1, COPA, SLC25A5, ATP6V1B2, RAB3GAP2, PFKP, MOV10, EEF1B2, KRT6C, MCM2, LGMN, KRT75, DDX17, HPRT1, RPL18A, PRKDC, PCBD1, RPS6, PPT1, RPL23, HSD17B10, SLC3A2,
SNRPC, PSMC3, TCP1, BAG6, NXF1, DYNC1I2, SNRNP200, HSPA1L, ATAD3C, IPO9, PABPC1, IPO7, ATAD1, HNRNPU, PPP2R1A, GLA, PRDX3, RPL26L1, FUS, TSR1, ATP2A3, PRMT1, H1-0, MDH2, GPC6,
HNRNPA2B1, GSTP1, TFG, OPLAH, APEH, SNRPA, GRK2, LMAN2, RPS3, PABPC4, MARS1, PRKACA, SH3BP1, HSDL2, CKB, HSPA8, COPG2, CCT8, PDHA1, HNRNPH2, GRK3, RPS2, DHX30, AIMP1, STXBP2,
SEC24A, TAF15, OTULINL, ADK, PSMD14, EXOSC4, BABAM2, MSH2, FLCN, ZC3HAV1L, SLC25A12, MOGS, HNRNPF, IGF2BP2, SCFD2, FAU, RPS6KA1, TUBB1, EXOSC10, MYBBP1A, PABPC3, HNRNPM, MTHFD1, RPL23A, SURF4,
PRKAG1, ACTN1, DARS1, PSMC6, EIF4G1, FDFT1, RRP1, IKBKB, SLC25A24, ACOT8, NIPSNAP1, DDOST, SMARCB1, TEX10, SERPINB8, XPOT, NUP88, HAT1, SEC23B, RPS23, SF3A1, RPL19, ATP1A3, GNL3, NCKAP1L,
DKC1, RCN2, PPP1CB, ATG7, ELMO2, KRT9, VARS1, FAR1, ELAVL1, CBR3, RO60, CAND1, HADHB, CARD9, U2AF2, PLS1, THOC6, HSPE1, SEC24B, PRDX1, KRT2, CALR, CAPN2, CHD4, GNAO1,
SRSF5, RPL10L, AP1B1, PPIA, CCT7, UBA52, GRWD1, RPL10A, LANCL1, COPB2, C18orf32, KARS1, PFN1, RPL37A, HSPA1B, NAP1L1, HEATR3, TIMM50, DSP, PSMC4, EWSR1, PSMC5, TRIP13, ZWILCH, HSP90AA1,
LPCAT2, RPS24, IGF2BP1, CCT5
